endosalpingiosis
Rattus norvegicus, Alliance of Genome Resources disease annotations

A female reproductive system disease characterized by the growth of fallopian tube-like epithelium outside the fallopian tube.

Identifier: DOID:11427
Parent terms: is a endometriosis
Evidence codes: IEA electronic annotation

Associated genes (1):
- Smad2 (SMAD family member 2): implicated via orthology, IEA based on SMAD2 (Hsa)
